# males

Organism: Homo sapiens
Source: Harmonizome dataset GeneRIF Biological Term Annotations
Set type: biological term
Association: gene-biological term associations from literature-supported statements describing functions of genes
Measurement: association by literature curation

Genes (396):
ABCA1, ABCB1, ABCG2, ABCG5, ABCG8, ACE, ACE2, ACTN3, ADA, ADAMTS13, ADAMTS14, ADH1B, ADIPOQ, ADIPOR1, ADIPOR2, ADRB2, ADRB3, AFF2, AFP, AGT, AGTR1, AGTR2, AK1, AKR1C4, ALAS2,
ALDH2, ALOX15, AMELX, AMER1, AMH, ANOS1, ANXA5, APC, APH1B, APLN, APOA1, APOA4, APOB, APOC3, APOE, APOF, APP, AQP5, AR, ARNT2, ARX, ASTN2, ATM, ATP7A, ATRX,
BCL2, BDNF, BGLAP, BMP2, BP33, BRAF, BRCA1, BRCA2, BUB1, CASK, CCKAR, CCL2, CCL5, CCND1, CCR6, CD14, CD40LG, CD52, CDH1, CDKAL1, CETN2, CETP, CFH, CFTR, CHGA,
CLCN5, CLCNKB, CLEC4M, CNR2, COL18A1, COL1A1, COL3A1, COL4A3, COL4A4, COL4A5, COMT, CPT1A, CRABP2, CRHR1, CRP, CTLA4, CXCL10, CXCL8, CXCR1, CXCR2, CYBA, CYP11B2, CYP17A1, CYP19A1, CYP1A1,
CYP1A2, CYP21A2, CYP2C8, CYP2D6, CYP2E1, CYP2J2, CYP46A1, DAB2IP, DAZL, DCC, DCHS2, DKK1, DLG1, DMD, DMPK, DRD1, DRD2, DRD4, EBP, EDA, EDN1, EFNB1, EGF, EGFR, EIF2B5,
ELAC2, ENHO, ENOX2, EPO, ERBB2, ERCC1, ERCC2, ESR1, ESR2, EYA1, F7, FAAH, FADS1, FADS2, FANCB, FANCL, FAS, FGF13, FGFR1, FHIT, FLNA, FMR1, FN1, FOXL2, FRZB,
FSHR, FSTL1, FTO, FZD1, FZD4, G6PD, GAD2, GANAB, GAST, GATA2, GCH1, GDI1, GH1, GHRL, GJB1, GLA, GNAQ, GNB3, GNRH1, GNRHR, GPX3, GRN, GSTM1, GSTT1, H19,
HAMP, HERC2, HFE, HHEX, HLA-DQA1, HLA-DRB3, HLA-DRB4, HLA-DRB5, HLA-G, HP, HRAS, HSD11B1, HSD17B3, HTR1A, HTR1B, HTR2A, HTR2C, HTT, IFNG, IGF1, IGFBP1, IGSF1, IL10, IL17RB, IL1A,
IL1B, IL1RAPL1, IL33R, IL6, IL7, INHA, INHBB, INS, INSL3, INSR, ITGA2B, ITGB3, JAK2, KCNE1, KCNJ2, KCNJ5, KCNK3, KDM5C, KDM5D, KISS1R, KLK3, KRAS, LCT, LDHB, LDLR,
LEP, LEPR, LHCGR, LILRA3, LIPC, LIPE, LMNA, LMTK3, LPL, LRP2, LRP5, MAGT1, MAOA, MAOB, MARVELD1, MC4R, MCPH1, MDM2, MECP2, MED12, MEFV, MIF, MLH1, MMP1, MMP13,
MMP9, MOV10L1, MPO, MRX82, MSH2, MSTN, MTHFR, MTNR1A, MTNR1B, MTTP, MX1, NANOS3, NLGN3, NOS1, NOS3, NPPA, NPPB, NPY, NPY2R, NR3C1, NR4A2, NRGN, NSDHL, NSMF, NYX,
OCA2, OFD1, OPN1MW, OPRD1, ORMDL3, OTC, OXTR, P2RX7, P2RY12, PALB2, PARP1, PCDH19, PER3, PHF6, PIGA, PLA2G4A, PLAT, PLP2, POLG2, PON1, PPARA, PPARD, PPARG, PPP1R1B, PRDM16,
PRDM9, PRKDC, PRL, PRM1, PRM2, PRSS1, PSCA, PTGS2, PTPN22, PYY, RAPGEF6, RASA1, RBP4, RELB, RETN, RNF212, RP2, RPGR, RS1, RXFP1, RYR2, RYR3, S100A8, SAT1, SCARB1,
SCGB1A1, SCN5A, SELE, SERPINA12, SERPINA13P, SERPINB3, SERPINE1, SFRP1, SFRP2, SFRP5, SH2D1A, SIRT1, SLC16A1, SLC16A2, SLC2A9, SLC45A3, SLC6A3, SLC6A4, SLC6A8, SLC9A6, SMARCB1, SMC1A, SOD2, SOST, SOX11,
SOX5, SOX9, SPAG16, SPAST, SPP1, SRD5A1, SRY, STK11, SULT1E1, TAS2R38, TBC1D22A, TBX3, TCF7L2, TF, TFAM, TFRC, TGFB1, TGFBR1, TGFBR2, TGFBR3, TH, TIMELESS, TLR6, TLR8, TMEM43,
TMLHE, TNF, TNFAIP3, TNFSF11, TNNT2, TP53, TPMT, TRB, TSNAXIP1, TYMS, UBQLN2, UCP1, UCP2, UCP3, UGT1A1, VDR, VWF, WAS, WNT10B, XIST, XRCC1
